# GOBP_EXCRETION

Organism: Homo sapiens
Source: MSigDB 2026.2.Hs, GO biological process

excretion

Members (31):
- NPR1 (natriuretic peptide receptor 1)
- ATP6V0A4 (ATPase H+ transporting V0 subunit a4)
- GNAS (GNAS complex locus)
- SPX (spexin hormone)
- SCN11A (sodium voltage-gated channel alpha subunit 11)
- SLC71A1 (solute carrier family 71 member 1)
- SLC22A12 (solute carrier family 22 member 12)
- MDK (midkine)
- PTGER1 (prostaglandin E receptor 1)
- NPPB (natriuretic peptide B)
- ATP6V1B1 (ATPase H+ transporting V1 subunit B1)
- CHRNB4 (cholinergic receptor nicotinic beta 4 subunit)
- PTH1R (parathyroid hormone 1 receptor)
- TACR1 (tachykinin receptor 1)
- CHRNA7 (cholinergic receptor nicotinic alpha 7 subunit)
- GHSR (growth hormone secretagogue receptor)
- RHCG (Rh family C glycoprotein)
- PTH (parathyroid hormone)
- AGTR1 (angiotensin II receptor type 1)
- SLC22A6 (solute carrier family 22 member 6)
- ABCG2 (ATP binding cassette subfamily G member 2 (JR blood group))
- CLN3 (CLN3 lysosomal/endosomal transmembrane protein, battenin)
- NPSR1 (neuropeptide S receptor 1)
- STC1 (stanniocalcin 1)
- KCNMA1 (potassium calcium-activated channel subfamily M alpha 1)
- AGT (angiotensinogen)
- DRD2 (dopamine receptor D2)
- CHRNB2 (cholinergic receptor nicotinic beta 2 subunit)
- EDNRB (endothelin receptor type B)
- CORIN (corin, serine peptidase)
- CHRNA3 (cholinergic receptor nicotinic alpha 3 subunit)

Exact source: GO:0007588
